regulation of mRNA splicing, via spliceosome
Sus scrofa, Gene Ontology annotations

Any process that modulates the frequency, rate or extent of mRNA splicing via a spliceosomal mechanism.

Identifier: GO:0048024
Synonyms: regulation of nuclear mRNA splicing, via spliceosome
Parent terms: is a regulation of RNA splicing; is a regulation of mRNA processing
Regulates: regulates mRNA splicing, via spliceosome
Child terms with annotated genes: regulation of alternative mRNA splicing, via spliceosome (50); negative regulation of mRNA splicing, via spliceosome (10); positive regulation of mRNA splicing, via spliceosome (6)
Aspect: biological process
Evidence codes: IBA biological aspect of ancestor; IEA electronic annotation; IMP mutant phenotype; ISS sequence or structural similarity

Genes annotated directly (7):
- QKI (QKI, KH domain containing RNA binding): involved in, IBA; IEA; ISS
- A0A5G2QV38: involved in, IBA
- SRRM1 (serine and arginine repetitive matrix 1): involved in, IBA
- RBM23 (RNA binding motif protein 23): involved in, IBA; IEA
- SON (SON DNA and RNA binding protein): involved in, IBA; IEA
- HNRNPK (heterogeneous nuclear ribonucleoprotein K): involved in, IBA
- RBM20 (RNA binding motif protein 20): involved in, IMP PMID:33188278; IEA

Genes annotated directly: involved in, IEA (13):
TIA1, CCNL1, CELF4, LARP7, SRSF3, CCNL2, METTL16, H1-3, YTHDC1, SRSF10, JMJD6, RBM39, KHDRBS3

Further genes annotated to more specific terms (52):
A0A286ZI50, ARGLU1, CELF5, CELF6, EIF4A3, F1SF34, FMR1, HNRNPA1, HNRNPL, KHDRBS2, LOC102165761, MAGOH, MYOD1, NCBP1, NOVA1, NOVA2, NSRP1, NUP98, PCBP4, PRDX6, PTBP1, PUF60, RBFOX1, RBFOX2, RBFOX3,
RBM11, RBM14, RBM15, RBM15B, RBM24, RBM25, RBM4B, RBM5, RBM7, RBM8A, RNPS1, RPS6KB1, SAP18, SNW1, SRRM4, SRSF1, SRSF12, SRSF2, SRSF4, SRSF5, SRSF7, SRSF9, THRAP3, TIAL1, U2AF2,
WTAP, ZBTB7A
